# abnormal inner ear canal fusion

Organism: Mus musculus
Source: Mouse Genome Informatics, Mammalian Phenotype annotations of single-gene genotypes

any structural anomaly or mistiming of the fusion of the canal primordia during development

Genes whose perturbation gives this phenotype (3):
- Chd7 (chromodomain helicase DNA binding protein 7): Chd7<Obt>/Chd7<+> PMID:11919684
- Hmx2 (H6 homeobox 2): Hmx2<tm1Tlu>/Hmx2<tm1Tlu> PMID:11748138
- Ntn1 (netrin 1): Ntn1<Gt(IRESBetageo)1Pgr>/Ntn1<Gt(IRESBetageo)1Pgr> PMID:10654596

Identifier: MP:0002859
Parent terms: is a abnormal inner ear canal morphology
